Factor: U2AF1 (U2 small nuclear RNA auxiliary factor 1) (part 2 of 4)
Species: Homo sapiens
Database: GTRD 20.06
Method: at least one ChIP-seq meta-cluster of the factor in the promoter, -1000 to +100 bp from the transcription start site

Bound genes, continued:
EMC2 EMC3 EMC4 EMC6 EMC8 EMC9 EMD EME1 EME2 EMG1 EMG1-1 EMILIN2 EML2 EML3 EML4 EML6 EMP2 EMX1 ENDOG ENDOV ENGASE ENKD1 ENKUR ENO1 ENO1-AS1
ENO2 ENO3 ENOPH1 ENOSF1 ENOX2 ENPP1 ENPP3 ENSA ENSG00000004866 ENSG00000064489 ENSG00000100101 ENSG00000105793 ENSG00000105889 ENSG00000111671 ENSG00000111780 ENSG00000111850 ENSG00000115239 ENSG00000120341 ENSG00000120709 ENSG00000124224 ENSG00000124593 ENSG00000130703 ENSG00000133961 ENSG00000139323 ENSG00000140650
ENSG00000141979 ENSG00000144785 ENSG00000145979 ENSG00000148362 ENSG00000151327 ENSG00000156273 ENSG00000158169 ENSG00000158747 ENSG00000159216 ENSG00000159239 ENSG00000163156 ENSG00000163602 ENSG00000164053 ENSG00000165121 ENSG00000166272 ENSG00000166848 ENSG00000167774 ENSG00000167807 ENSG00000168746 ENSG00000168852 ENSG00000169093 ENSG00000170919 ENSG00000171570 ENSG00000171714 ENSG00000173366
ENSG00000174840 ENSG00000175170 ENSG00000176124 ENSG00000176700 ENSG00000176912 ENSG00000177337 ENSG00000178458 ENSG00000178636 ENSG00000180071 ENSG00000180385 ENSG00000181222 ENSG00000181741 ENSG00000182057 ENSG00000182621 ENSG00000183674 ENSG00000184220 ENSG00000184414 ENSG00000185168 ENSG00000186184 ENSG00000186301 ENSG00000186854 ENSG00000188002 ENSG00000188223 ENSG00000196096 ENSG00000196295
ENSG00000196605 ENSG00000196741 ENSG00000196826 ENSG00000197099 ENSG00000197536 ENSG00000197670 ENSG00000197912 ENSG00000198948 ENSG00000200084 ENSG00000203321 ENSG00000203497 ENSG00000203546 ENSG00000203709 ENSG00000203761 ENSG00000204055 ENSG00000204188 ENSG00000204791 ENSG00000205464 ENSG00000205534 ENSG00000205716 ENSG00000205794 ENSG00000206145 ENSG00000206828 ENSG00000213160 ENSG00000213204
ENSG00000213888 ENSG00000213904 ENSG00000214347 ENSG00000214369 ENSG00000214439 ENSG00000214559 ENSG00000214578 ENSG00000215067 ENSG00000215154 ENSG00000215440 ENSG00000215447 ENSG00000215464 ENSG00000215483 ENSG00000215790 ENSG00000215838 ENSG00000215878 ENSG00000216331 ENSG00000216624 ENSG00000217746 ENSG00000217801 ENSG00000217862 ENSG00000218617 ENSG00000220804 ENSG00000221857 ENSG00000223398
ENSG00000223478 ENSG00000223508 ENSG00000223635 ENSG00000223653 ENSG00000223725 ENSG00000223734 ENSG00000223745 ENSG00000223799 ENSG00000223813 ENSG00000224032 ENSG00000224043 ENSG00000224086 ENSG00000224093 ENSG00000224157 ENSG00000224311 ENSG00000224321 ENSG00000224441 ENSG00000224463 ENSG00000224465 ENSG00000224467 ENSG00000224505 ENSG00000224579 ENSG00000224680 ENSG00000224786 ENSG00000224897
ENSG00000224916 ENSG00000225138 ENSG00000225173 ENSG00000225194 ENSG00000225358 ENSG00000225407 ENSG00000225416 ENSG00000225446 ENSG00000225487 ENSG00000225506 ENSG00000225511 ENSG00000225675 ENSG00000225727 ENSG00000225741 ENSG00000225806 ENSG00000225880 ENSG00000225914 ENSG00000225969 ENSG00000225981 ENSG00000226160 ENSG00000226200 ENSG00000226239 ENSG00000226314 ENSG00000226330 ENSG00000226419
ENSG00000226435 ENSG00000226465 ENSG00000226595 ENSG00000226644 ENSG00000226683 ENSG00000226767 ENSG00000226803 ENSG00000226819 ENSG00000226853 ENSG00000226864 ENSG00000226900 ENSG00000226944 ENSG00000227036 ENSG00000227038 ENSG00000227110 ENSG00000227236 ENSG00000227243 ENSG00000227370 ENSG00000227398 ENSG00000227492 ENSG00000227540 ENSG00000227543 ENSG00000227671 ENSG00000227702 ENSG00000227775
ENSG00000227799 ENSG00000227946 ENSG00000227959 ENSG00000228015 ENSG00000228065 ENSG00000228175 ENSG00000228201 ENSG00000228265 ENSG00000228274 ENSG00000228288 ENSG00000228293 ENSG00000228323 ENSG00000228327 ENSG00000228340 ENSG00000228348 ENSG00000228350 ENSG00000228393 ENSG00000228404 ENSG00000228432 ENSG00000228624 ENSG00000228667 ENSG00000228709 ENSG00000228737 ENSG00000228791 ENSG00000228801
ENSG00000228816 ENSG00000228839 ENSG00000228903 ENSG00000228933 ENSG00000229068 ENSG00000229107 ENSG00000229167 ENSG00000229291 ENSG00000229299 ENSG00000229365 ENSG00000229498 ENSG00000229539 ENSG00000229582 ENSG00000229666 ENSG00000229766 ENSG00000229785 ENSG00000229917 ENSG00000229931 ENSG00000229947 ENSG00000230091 ENSG00000230104 ENSG00000230121 ENSG00000230161 ENSG00000230185 ENSG00000230201
ENSG00000230310 ENSG00000230337 ENSG00000230438 ENSG00000230530 ENSG00000230555 ENSG00000230570 ENSG00000230647 ENSG00000230658 ENSG00000230695 ENSG00000230952 ENSG00000230955 ENSG00000231113 ENSG00000231160 ENSG00000231170 ENSG00000231188 ENSG00000231294 ENSG00000231302 ENSG00000231304 ENSG00000231513 ENSG00000231703 ENSG00000231770 ENSG00000231793 ENSG00000231856 ENSG00000231881 ENSG00000232065
ENSG00000232098 ENSG00000232104 ENSG00000232200 ENSG00000232202 ENSG00000232208 ENSG00000232296 ENSG00000232334 ENSG00000232350 ENSG00000232879 ENSG00000232917 ENSG00000233203 ENSG00000233246 ENSG00000233396 ENSG00000233483 ENSG00000233487 ENSG00000233491 ENSG00000233656 ENSG00000233720 ENSG00000233766 ENSG00000233797 ENSG00000233806 ENSG00000233825 ENSG00000233995 ENSG00000234233 ENSG00000234350
ENSG00000234494 ENSG00000234509 ENSG00000234521 ENSG00000234625 ENSG00000234636 ENSG00000234678 ENSG00000234690 ENSG00000234816 ENSG00000234832 ENSG00000235035 ENSG00000235058 ENSG00000235084 ENSG00000235214 ENSG00000235238 ENSG00000235354 ENSG00000235361 ENSG00000235408 ENSG00000235501 ENSG00000235790 ENSG00000235944 ENSG00000236008 ENSG00000236017 ENSG00000236021 ENSG00000236153 ENSG00000236200
ENSG00000236255 ENSG00000236269 ENSG00000236352 ENSG00000236519 ENSG00000236617 ENSG00000236643 ENSG00000236658 ENSG00000237004 ENSG00000237126 ENSG00000237141 ENSG00000237166 ENSG00000237298 ENSG00000237301 ENSG00000237428 ENSG00000237436 ENSG00000237499 ENSG00000237617 ENSG00000237753 ENSG00000237786 ENSG00000237799 ENSG00000237854 ENSG00000237945 ENSG00000237980 ENSG00000238018 ENSG00000238045
ENSG00000238123 ENSG00000238132 ENSG00000238166 ENSG00000238221 ENSG00000238279 ENSG00000238287 ENSG00000238290 ENSG00000239445 ENSG00000239523 ENSG00000239899 ENSG00000239969 ENSG00000240050 ENSG00000240063 ENSG00000240132 ENSG00000240429 ENSG00000240790 ENSG00000241146 ENSG00000242073 ENSG00000242242 ENSG00000242507 ENSG00000242686 ENSG00000242797 ENSG00000243024 ENSG00000243403 ENSG00000244036
ENSG00000244255 ENSG00000244265 ENSG00000244300 ENSG00000244513 ENSG00000244619 ENSG00000244649 ENSG00000244879 ENSG00000245059 ENSG00000245112 ENSG00000245281 ENSG00000245322 ENSG00000245468 ENSG00000245526 ENSG00000245552 ENSG00000245750 ENSG00000245904 ENSG00000245910 ENSG00000245958 ENSG00000246250 ENSG00000246334 ENSG00000246560 ENSG00000246889 ENSG00000246898 ENSG00000247199 ENSG00000247324
ENSG00000247735 ENSG00000248015 ENSG00000248050 ENSG00000248092 ENSG00000248101 ENSG00000248235 ENSG00000248275 ENSG00000248461 ENSG00000248925 ENSG00000249012 ENSG00000249085 ENSG00000249141 ENSG00000249494 ENSG00000249572 ENSG00000249673 ENSG00000249740 ENSG00000249898 ENSG00000249942 ENSG00000249967 ENSG00000249996 ENSG00000250061 ENSG00000250159 ENSG00000250222 ENSG00000250264 ENSG00000250282
ENSG00000250299 ENSG00000250600 ENSG00000250622 ENSG00000250634 ENSG00000250770 ENSG00000250938 ENSG00000251015 ENSG00000251131 ENSG00000251161 ENSG00000251298 ENSG00000251357 ENSG00000251396 ENSG00000251445 ENSG00000251461 ENSG00000251569 ENSG00000251604 ENSG00000251680 ENSG00000252139 ENSG00000252200 ENSG00000253133 ENSG00000253196 ENSG00000253320 ENSG00000253395 ENSG00000253445 ENSG00000253552
ENSG00000253582 ENSG00000253603 ENSG00000253633 ENSG00000253695 ENSG00000253720 ENSG00000253865 ENSG00000254027 ENSG00000254333 ENSG00000254363 ENSG00000254483 ENSG00000254610 ENSG00000254635 ENSG00000254678 ENSG00000254692 ENSG00000254732 ENSG00000254779 ENSG00000254854 ENSG00000254860 ENSG00000254929 ENSG00000255054 ENSG00000255073 ENSG00000255104 ENSG00000255136 ENSG00000255139 ENSG00000255145
ENSG00000255182 ENSG00000255198 ENSG00000255234 ENSG00000255236 ENSG00000255254 ENSG00000255339 ENSG00000255401 ENSG00000255432 ENSG00000255439 ENSG00000255508 ENSG00000255513 ENSG00000255517 ENSG00000255568 ENSG00000255835 ENSG00000255872 ENSG00000256028 ENSG00000256100 ENSG00000256164 ENSG00000256206 ENSG00000256262 ENSG00000256377 ENSG00000256482 ENSG00000256500 ENSG00000256514 ENSG00000256591
ENSG00000256632 ENSG00000256646 ENSG00000256825 ENSG00000256861 ENSG00000256966 ENSG00000256982 ENSG00000257052 ENSG00000257135 ENSG00000257155 ENSG00000257193 ENSG00000257252 ENSG00000257303 ENSG00000257379 ENSG00000257433 ENSG00000257489 ENSG00000257512 ENSG00000257800 ENSG00000257808 ENSG00000257839 ENSG00000257905 ENSG00000257921 ENSG00000258017 ENSG00000258082 ENSG00000258101 ENSG00000258186
ENSG00000258285 ENSG00000258311 ENSG00000258325 ENSG00000258384 ENSG00000258404 ENSG00000258446 ENSG00000258457 ENSG00000258474 ENSG00000258539 ENSG00000258633 ENSG00000258653 ENSG00000258655 ENSG00000258658 ENSG00000258665 ENSG00000258674 ENSG00000258677 ENSG00000258704 ENSG00000258777 ENSG00000258790 ENSG00000258864 ENSG00000258881 ENSG00000258924 ENSG00000258957 ENSG00000259053 ENSG00000259054
ENSG00000259060 ENSG00000259066 ENSG00000259088 ENSG00000259132 ENSG00000259164 ENSG00000259316 ENSG00000259347 ENSG00000259349 ENSG00000259353 ENSG00000259409 ENSG00000259424 ENSG00000259441 ENSG00000259522 ENSG00000259595 ENSG00000259641 ENSG00000259675 ENSG00000259687 ENSG00000259709 ENSG00000259753 ENSG00000259784 ENSG00000259788 ENSG00000259826 ENSG00000259843 ENSG00000259867 ENSG00000259900
ENSG00000259943 ENSG00000260000 ENSG00000260007 ENSG00000260018 ENSG00000260031 ENSG00000260101 ENSG00000260156 ENSG00000260170 ENSG00000260173 ENSG00000260213 ENSG00000260233 ENSG00000260249 ENSG00000260274 ENSG00000260281 ENSG00000260282 ENSG00000260342 ENSG00000260404 ENSG00000260411 ENSG00000260430 ENSG00000260475 ENSG00000260493 ENSG00000260498 ENSG00000260519 ENSG00000260526 ENSG00000260572
ENSG00000260584 ENSG00000260608 ENSG00000260669 ENSG00000260729 ENSG00000260735 ENSG00000260742 ENSG00000260774 ENSG00000260778 ENSG00000260806 ENSG00000260851 ENSG00000260924 ENSG00000260927 ENSG00000261002 ENSG00000261029 ENSG00000261067 ENSG00000261071 ENSG00000261130 ENSG00000261202 ENSG00000261220 ENSG00000261242 ENSG00000261259 ENSG00000261348 ENSG00000261420 ENSG00000261423 ENSG00000261431
ENSG00000261458 ENSG00000261459 ENSG00000261487 ENSG00000261514 ENSG00000261553 ENSG00000261574 ENSG00000261575 ENSG00000261595 ENSG00000261717 ENSG00000261884 ENSG00000261886 ENSG00000262099 ENSG00000262294 ENSG00000262304 ENSG00000262420 ENSG00000262445 ENSG00000262481 ENSG00000262560 ENSG00000262583 ENSG00000262633 ENSG00000262660 ENSG00000262703 ENSG00000262728 ENSG00000262801 ENSG00000262831
ENSG00000262879 ENSG00000262920 ENSG00000263020 ENSG00000263063 ENSG00000263212 ENSG00000263293 ENSG00000263307 ENSG00000263585 ENSG00000263620 ENSG00000263627 ENSG00000263809 ENSG00000263884 ENSG00000263917 ENSG00000264070 ENSG00000264093 ENSG00000264187 ENSG00000264300 ENSG00000264443 ENSG00000264538 ENSG00000264545 ENSG00000264575 ENSG00000264630 ENSG00000264668 ENSG00000264860 ENSG00000264920
ENSG00000265008 ENSG00000265028 ENSG00000265257 ENSG00000265342 ENSG00000265451 ENSG00000265758 ENSG00000265818 ENSG00000265888 ENSG00000266036 ENSG00000266441 ENSG00000266473 ENSG00000266575 ENSG00000266929 ENSG00000266933 ENSG00000266955 ENSG00000266969 ENSG00000267001 ENSG00000267002 ENSG00000267022 ENSG00000267036 ENSG00000267059 ENSG00000267110 ENSG00000267140 ENSG00000267144 ENSG00000267185
ENSG00000267228 ENSG00000267261 ENSG00000267278 ENSG00000267280 ENSG00000267282 ENSG00000267314 ENSG00000267321 ENSG00000267322 ENSG00000267334 ENSG00000267335 ENSG00000267340 ENSG00000267375 ENSG00000267395 ENSG00000267396 ENSG00000267416 ENSG00000267422 ENSG00000267475 ENSG00000267477 ENSG00000267530 ENSG00000267598 ENSG00000267676 ENSG00000267681 ENSG00000267699 ENSG00000267737 ENSG00000267740
ENSG00000267750 ENSG00000267751 ENSG00000267827 ENSG00000267858 ENSG00000267905 ENSG00000267986 ENSG00000268061 ENSG00000268133 ENSG00000268186 ENSG00000268266 ENSG00000268364 ENSG00000268400 ENSG00000268750 ENSG00000268790 ENSG00000268870 ENSG00000269038 ENSG00000269139 ENSG00000269403 ENSG00000269476 ENSG00000269533 ENSG00000269580 ENSG00000269590 ENSG00000269680 ENSG00000269749 ENSG00000269755
ENSG00000269859 ENSG00000269921 ENSG00000269954 ENSG00000269961 ENSG00000269968 ENSG00000270024 ENSG00000270084 ENSG00000270111 ENSG00000270136 ENSG00000270177 ENSG00000270299 ENSG00000270316 ENSG00000270344 ENSG00000270385 ENSG00000270504 ENSG00000270604 ENSG00000270607 ENSG00000270673 ENSG00000270761 ENSG00000270876 ENSG00000271040 ENSG00000271099 ENSG00000271119 ENSG00000271380 ENSG00000271443
ENSG00000271495 ENSG00000271538 ENSG00000271727 ENSG00000271784 ENSG00000271853 ENSG00000271855 ENSG00000271857 ENSG00000271888 ENSG00000271991 ENSG00000272081 ENSG00000272086 ENSG00000272146 ENSG00000272162 ENSG00000272172 ENSG00000272192 ENSG00000272195 ENSG00000272205 ENSG00000272250 ENSG00000272259 ENSG00000272269 ENSG00000272273 ENSG00000272277 ENSG00000272384 ENSG00000272410 ENSG00000272438
ENSG00000272476 ENSG00000272523 ENSG00000272524 ENSG00000272525 ENSG00000272556 ENSG00000272562 ENSG00000272617 ENSG00000272645 ENSG00000272647 ENSG00000272657 ENSG00000272662 ENSG00000272663 ENSG00000272679 ENSG00000272721 ENSG00000272741 ENSG00000272752 ENSG00000272762 ENSG00000272772 ENSG00000272869 ENSG00000272888 ENSG00000272894 ENSG00000272921 ENSG00000272931 ENSG00000272933 ENSG00000272969
ENSG00000272980 ENSG00000272994 ENSG00000273004 ENSG00000273025 ENSG00000273047 ENSG00000273106 ENSG00000273137 ENSG00000273154 ENSG00000273155 ENSG00000273179 ENSG00000273184 ENSG00000273189 ENSG00000273217 ENSG00000273249 ENSG00000273269 ENSG00000273270 ENSG00000273299 ENSG00000273345 ENSG00000273432 ENSG00000273472 ENSG00000273571 ENSG00000273596 ENSG00000273654 ENSG00000273734 ENSG00000273998
ENSG00000274259 ENSG00000274269 ENSG00000274322 ENSG00000274430 ENSG00000274605 ENSG00000274760 ENSG00000274934 ENSG00000275198 ENSG00000275294 ENSG00000275437 ENSG00000275559 ENSG00000275645 ENSG00000275646 ENSG00000275666 ENSG00000275693 ENSG00000275772 ENSG00000275784 ENSG00000275945 ENSG00000275948 ENSG00000276089 ENSG00000276141 ENSG00000276302 ENSG00000276784 ENSG00000276991 ENSG00000277108
ENSG00000277112 ENSG00000277142 ENSG00000277324 ENSG00000277427 ENSG00000277460 ENSG00000277496 ENSG00000277502 ENSG00000277524 ENSG00000277599 ENSG00000277602 ENSG00000277764 ENSG00000277782 ENSG00000277830 ENSG00000277967 ENSG00000277986 ENSG00000278013 ENSG00000278050 ENSG00000278144 ENSG00000278217 ENSG00000278883 ENSG00000278909 ENSG00000278922 ENSG00000278952 ENSG00000278963 ENSG00000278985
ENSG00000279035 ENSG00000279048 ENSG00000279063 ENSG00000279068 ENSG00000279069 ENSG00000279122 ENSG00000279126 ENSG00000279140 ENSG00000279174 ENSG00000279212 ENSG00000279227 ENSG00000279243 ENSG00000279253 ENSG00000279257 ENSG00000279259 ENSG00000279283 ENSG00000279306 ENSG00000279369 ENSG00000279407 ENSG00000279423 ENSG00000279446 ENSG00000279491 ENSG00000279546 ENSG00000279576 ENSG00000279584
ENSG00000279601 ENSG00000279613 ENSG00000279619 ENSG00000279641 ENSG00000279650 ENSG00000279689 ENSG00000279691 ENSG00000279692 ENSG00000279696 ENSG00000279708 ENSG00000279742 ENSG00000279744 ENSG00000279753 ENSG00000279799 ENSG00000279840 ENSG00000279859 ENSG00000279863 ENSG00000279865 ENSG00000279877 ENSG00000279879 ENSG00000279886 ENSG00000279901 ENSG00000279907 ENSG00000279925 ENSG00000279930
ENSG00000279976 ENSG00000279988 ENSG00000280046 ENSG00000280129 ENSG00000280160 ENSG00000280233 ENSG00000280331 ENSG00000280367 ENSG00000280400 ENSG00000280417 ENSG00000280426 ENSG00000280440 ENSG00000280530 ENSG00000280571 ENSG00000280607 ENSG00000280734 ENSG00000280890 ENSG00000280893 ENSG00000280916 ENSG00000280987 ENSG00000281010 ENSG00000281126 ENSG00000281162 ENSG00000281311 ENSG00000281348
ENSG00000281808 ENSG00000282199 ENSG00000282527 ENSG00000282682 ENSG00000282827 ENSG00000282836 ENSG00000282840 ENSG00000282870 ENSG00000282988 ENSG00000282996 ENSG00000283143 ENSG00000283176 ENSG00000283189 ENSG00000283208 ENSG00000283228 ENSG00000283263 ENSG00000283299 ENSG00000283321 ENSG00000283332 ENSG00000283352 ENSG00000283411 ENSG00000283430 ENSG00000283515 ENSG00000283580 ENSG00000283590
ENSG00000283635 ENTPD1-AS1 ENTPD3-AS1 ENTPD5 ENTPD6 ENTPD7 ENTR1 ENTREP3 ENY2 EOGT EOLA2-DT EOMES EP300 EP300-AS1 EP400 EP400P1 EPAS1 EPB41 EPB41L1 EPB41L2 EPB41L4B EPB41L5 EPC1 EPC1-AS1 EPC2
EPCAM EPCIP-AS1 EPDR1 EPG5 EPHA1 EPHA2 EPHA3 EPHB3 EPHB4 EPHX1 EPHX2 EPM2A EPM2A-DT EPM2AIP1 EPN1 EPOR EPRS1 EPS15 EPS15-AS1 EPS15L1 EPS8 EPS8L1 EPS8L2 EPS8L3 ERAL1
ERAP1 ERBB2 ERBB3 ERBIN ERC1 ERCC1 ERCC3 ERCC5 ERCC6L2 ERCC6L2-AS1 ERCC8 ERF ERH ERI1 ERI2 ERI3 ERICH1 ERICH6 ERICH6-AS1 ERLEC1 ERLIN1 ERLIN2 ERLN ERMAP ERMARD
ERMN ERMP1 ERN1 ERN2 ERO1B ERP29 ERP44 ERRFI1 ESAM ESAM-AS1 ESCO1 ESCO2 ESD ESF1 ESPL1 ESPN ESPNL ESR1 ESRP1 ESRP2 ESS2 ESYT1 ESYT2 ETF1 ETFA
ETFB ETFBKMT ETFDH ETFRF1 ETNK1 ETNK1-DT ETNPPL ETS1 ETS2 ETV2 ETV3 ETV4 ETV5 ETV6 EVA1A EVA1A-AS EVA1B EVI5 EVL EWSR1 EXD1 EXD2 EXD3 EXO1 EXO5
EXOC1 EXOC2 EXOC3 EXOC3L4 EXOC4 EXOC5 EXOC6B EXOC7 EXOC8 EXOG EXOSC1 EXOSC10 EXOSC3 EXOSC4 EXOSC5 EXOSC6 EXOSC7 EXOSC8 EXOSC9 EXT1 EXT2 EXTL1 EXTL2 EXTL3 EXTL3-AS1
EYA1 EYA2-AS1 EYA3 EZH2 EZR F10 F11R F12 F2 F2R F3 F7 F8 FA2H FAABTP FAAH FAAP100 FAAP20 FABP1 FABP5P3 FADD FADS1 FADS2 FADS3 FAF1
FAH FAHD1 FAHD2A FAIM FALEC FAM107B FAM110A FAM111A FAM111A-DT FAM111B FAM114A2 FAM117B FAM120A FAM120AOS FAM120B FAM131A FAM131B-AS2 FAM133B FAM135A FAM13A FAM13B FAM151B-DT FAM156A FAM161A FAM162A
FAM167A FAM168A FAM168B FAM169A FAM174B FAM174C FAM184A FAM187A FAM193A FAM204A FAM20A FAM20B FAM20C FAM216A FAM217B FAM219B FAM221B FAM222A FAM222B FAM227A FAM227B FAM228B FAM229A FAM229B FAM234A
FAM234B FAM241A FAM3B FAM3C FAM43A FAM47E FAM50B FAM53A FAM76B FAM78A FAM81A FAM86C2P FAM86JP FAM86KP FAM8A1 FAM91A1 FAN1 FANCA FANCD2 FANCE FANCG FANCI FANCL FANK1 FAR1
FARP1 FARP2 FARS2 FARSA FAS FASN FASTK FASTKD1 FASTKD2 FASTKD3 FASTKD4 FASTKD5 FAT1 FAT4 FAU FAUP4 FBF1 FBH1 FBL FBLIM1 FBLL1 FBLN1 FBRS FBXL12 FBXL13
FBXL14 FBXL16 FBXL17 FBXL18 FBXL19 FBXL20 FBXL5 FBXL6 FBXL8 FBXL9P FBXO10 FBXO15 FBXO16 FBXO17 FBXO2 FBXO21 FBXO22 FBXO25 FBXO27 FBXO3 FBXO30 FBXO33 FBXO34 FBXO34-AS1 FBXO36
FBXO38 FBXO4 FBXO41 FBXO44 FBXO45 FBXO46 FBXO48 FBXO5 FBXO7 FBXO8 FBXO9 FBXW11 FBXW2 FBXW5 FBXW7 FBXW8 FCF1 FCGRT FCHO2 FCHSD2 FCRLB FCSK FDFT1 FDPS FDX2
FDXACB1 FDXR FECH FEM1A FEM1B FEN1 FER FER1L4 FERMT1 FERMT2 FERRY3 FGD4 FGD5-AS1 FGF11 FGF18 FGF2 FGF8 FGFR1 FGFR1OP2 FGFR3 FGFR3P6 FGFR4 FGGY FH FHIT
FHL1P1 FHL2 FHL3 FIBCD1 FIBP FICD FIGN FILIP1L FIRRM FIS1 FITM2 FIZ1 FKBP10 FKBP14 FKBP15 FKBP1A FKBP1B FKBP2 FKBP3 FKBP5 FKBP7 FKBP9 FKBPL FKRP FKTN
FKTN-AS1 FLAD1 FLCN FLII FLJ30679 FLJ38576 FLNA FLNC-AS1 FLOT1 FLOT2 FLRT3 FLT3LG FLVCR1 FLVCR1-DT FLVCR2 FLYWCH1 FLYWCH2 FMC1 FMC1-LUC7L2 FMNL1 FMNL2 FMNL3 FMO5 FMO9P FN1
FN3K FN3KRP FNBP1 FNBP1L FNBP4 FNDC3A FNDC3B FNDC4 FNIP1 FNIP2 FNTA FOS FOSB FOSL1 FOSL2 FOXA1 FOXA3 FOXF2-DT FOXJ1 FOXJ2 FOXJ3 FOXK2 FOXL1 FOXM1 FOXN2
FOXN3 FOXO1B FOXO3 FOXP1 FOXP4 FOXP4-AS1 FOXRED1 FOXS1 FPGS FPGT FPGT-TNNI3K FRA10AC1 FRAS1 FRAT1 FRAT2 FRG1 FRG1-DT FRG1BP FRG1CP FRG1HP FRMD3 FRMD6 FRMD8 FRS3 FSAF1
FSCN1 FSD1 FST FSTL3 FTCDNL1 FTH1 FTL FTO FTSJ3 FUBP3 FUCA1 FUNDC2 FUOM FUS FUT5 FUT6 FUZ FXN FXR1 FXYD1 FXYD3 FYCO1 FYN FYRD1 FYTTD1
FZD1 FZD4 FZD4-DT FZD5 FZD6 FZD7 FZD8 FZD9 FZR1 G0S2 G2E3 G3BP1 G3BP2 G6PC3 GAA GAB1 GAB2 GABARAP GABARAPL1 GABBR1 GABBR2 GABPA GABPB1 GABRD GAD1
GADD45A GADD45B GADD45GIP1 GAK GAL3ST4 GALC GALE GALK1 GALM GALNS GALNT1 GALNT10 GALNT11 GALNT12 GALNT4 GALNT7-DT GALT GAMT GAN GANC GAPDH GAPDHP16 GAPVD1 GAR1 GAR1-DT
GAREM1 GAREM2 GARIN2 GARRE1 GARS1 GART GAS2 GAS2L1 GAS2L3 GAS5 GAS7 GASK1B GASK1B-AS1 GATA2 GATA4 GATA5 GATA6-AS1 GATAD1 GATAD2A GATAD2B GATB GATD1 GATD1-DT GATM GBA1
GBA1LP GBGT1 GBX1 GBX2-AS1 GCA GCC1 GCC2 GCC2-AS1 GCFC2 GCLC GCN1 GCNT3 GDAP1 GDE1 GDF15 GDF5 GDF7 GDF9 GDI2 GDPD1 GDPD5 GEMIN4 GEMIN6 GEMIN7 GEMIN8
GEN1 GET1 GET3 GET4 GFAP GFER GFI1 GFI1B GFM1 GFM2 GFOD1 GFOD2 GFOD3P GFUS GGA1 GGA2 GGCT GGCTP1 GGH GGNBP2 GGPS1 GGT1 GH1 GHDC GHET1
GID4 GID8 GIGYF2 GIHCG GINM1 GINS1 GINS2 GINS3 GINS4 GIPC1 GIPR GIT1 GJC2 GK GK5 GLB1 GLB1L GLCCI1 GLCE GLDC GLG1 GLI1 GLI3 GLIPR1L1 GLIS2
GLIS2-AS1 GLMN GLMP GLO1 GLRX GLRX2 GLRX3 GLRX5 GLS GLS2 GLT8D1 GLT8D2 GLTPD2 GLUD1 GLUD1P2 GLUD1P3 GLUL GLYAT GLYATL1-AS1 GLYCTK GLYR1 GMCL1 GMDS GMDS-DT GMEB1
GMEB2 GMFB GMNN GMPPB GMPR2 GMPS GNA13 GNAI2 GNAI3 GNAL GNAS GNAT1 GNAZ GNB1 GNB1-DT GNB1L GNB2 GNB4 GNE GNG5 GNL1 GNL2 GNL3 GNL3L GNMT
GNPAT GNPTG GNS GOLGA1 GOLGA2 GOLGA3 GOLGA4 GOLGA5 GOLGA8A GOLGA8B GOLGB1 GOLIM4 GOLM2 GOLPH3 GOLT1A GOLT1B GON4L GON7 GOPC GORAB GORAB-AS1 GORASP1 GORASP2 GOSR1 GOSR2
GOT2 GPAA1 GPANK1 GPAT3 GPAT4 GPATCH11 GPATCH4 GPBP1 GPBP1L1 GPC6 GPCPD1 GPD1 GPER1 GPHA2 GPHN GPHRA GPHRB GPI GPN2 GPN3 GPR107 GPR108 GPR137 GPR155 GPR160
GPR17 GPR176 GPR176-DT GPR199P GPR35 GPR39 GPR6 GPR68 GPRC5B GPRC5C GPS2 GPSM2 GPSM3 GPT GPT2 GPX1 GPX2 GPX4 GRAMD1A GRAMD1B GRAMD1C GRAMD2A GRASLND GRB2 GRB7
GREB1 GRHL1 GRHPR GRIK4 GRIN1 GRIN2A GRIN2C GRINA GRIPAP1 GRK4 GRK6 GRM1 GRN GRPEL1 GRPEL2 GRSF1 GRWD1 GSDMD GSDME GSE1 GSEC GSG1L GSK3B GSK3B-DT GSKIP
GSN GSPT1 GSR GSTA4 GSTCD GSTK1 GSTM3 GSTO1 GSTP1 GSTZ1 GTF2A1 GTF2A1-AS1 GTF2B GTF2E1 GTF2E2 GTF2F1 GTF2F2 GTF2H1 GTF2H2C GTF2H3 GTF2H4 GTF2H5 GTF2I GTF2IP12 GTF2IRD1P1
GTF2IRD2B GTF3A GTF3C2 GTF3C2-AS2 GTF3C3 GTF3C4 GTF3C5 GTF3C6 GTPBP1 GTPBP2 GTPBP3 GTPBP4 GTPBP6 GTPBP8 GTSE1 GTSE1-DT GUCD1 GUF1 GUK1 GULP1 GUSB GUSBP1 GUSBP11 GUSBP2 GUSBP5
GVQW3 GXYLT1 GXYLT2 GYG1 GYS1 GZF1 H1-10 H1-2 H1-4 H1-9P H2AC10P H2AC12 H2AC13 H2AC14 H2AC16 H2AC17 H2AC20 H2AC21 H2AC25 H2AC4 H2AC6 H2AC7 H2AC8 H2AC9P H2AJ
H2AX H2AZ2 H2AZ2-DT H2BC10 H2BC11 H2BC12 H2BC13 H2BC14 H2BC15 H2BC16P H2BC17 H2BC20P H2BC21 H2BC26 H2BC3 H2BC4 H2BC5 H2BC6 H2BC7 H2BC8 H3-3A H3-3B H3C10 H3C12 H3C6
H3C9P H3P41 H4C1 H4C12 H4C16 H4C2 H4C8 H4C9 H6PD HAAO HABP4 HACD1 HACD2 HACD3 HACE1 HACL1 HACL2 HADH HADHA HADHB HAGH HAGHL HAP1 HAPSTR1 HARBI1
HARS1 HARS2 HAS3 HASPIN HAUS2 HAUS3 HAUS4 HAUS5 HAUS5-DT HAUS6 HAUS8 HAX1 HBP1 HBS1L HBZP1 HCFC1 HCFC1R1 HCFC2 HCG15 HCG18 HCG20 HCG22 HCG25 HCG27 HCG9
HCN3 HCP5 HDAC1 HDAC10 HDAC11 HDAC11-AS1 HDAC2 HDAC3 HDAC4 HDAC4-AS1 HDAC5 HDAC6 HDAC7 HDAC8 HDDC3 HDGF HDGFL3 HDHD2 HDHD3 HDHD5 HDHD5-AS1 HDIP1 HDLBP HEATR1 HEATR3
HEATR4 HEATR5A HEATR5A-DT HEATR6 HEBP1 HEBP2 HECA HECTD1 HECTD2 HECTD3 HECTD4 HECW2 HEIH HELB HELLS HELQ HELZ HELZ2 HEMK1 HEMK2 HERC1 HERC3 HERC4 HERPUD1 HERPUD2
HERPUD2-AS1 HES1 HES4 HES6 HEXA HEXA-AS1 HEXB HEXD HEXIM1 HEXIM2 HEXIM2-AS2 HEY1 HEY2 HEY2-AS1 HEYL HFM1 HGFAC HGS HHEX HIBADH HIBCH HIC1 HID1 HIF1A HIF1AN
HIGD1A HIGD2A HIKESHI HILPDA HILPDA-AS1 HINFP HINT1 HINT2 HINT3 HIP1 HIPK1 HIPK1-AS1 HIPK3 HIRA HIRIP3 HIST1H3B HIST1H3C HIVEP1 HIVEP2 HJURP HJV HK2 HK2-DT HLA-DMA HLA-L
HLCS HLCS-AS1 HLF HLTF HLX HLX-AS1 HM13 HM13-AS1 HM13-IT1 HMBOX1 HMBS HMG20A HMG20B HMGA1 HMGA2 HMGB1 HMGB2 HMGB3P22 HMGCS1 HMGCS1P1 HMGN1 HMGN2 HMGN3-AS1 HMGN4 HMGN5
HMGXB3 HMGXB4 HMMR HMOX2 HMX3 HNF1A HNF1B HNF4A HNF4A-AS1 HNMT HNRNPA0 HNRNPA1 HNRNPA2B1 HNRNPA3 HNRNPAB HNRNPC HNRNPDL HNRNPF HNRNPH1 HNRNPH3 HNRNPK HNRNPL HNRNPLL HNRNPM HNRNPR
HNRNPU HNRNPUL1 HNRNPUL2 HNRNPUL2-BSCL2 HOGA1 HOMER1 HOMER3 HOMEZ HOOK2 HOOK3 HOXA10-HOXA9 HOXA11-AS HOXA4 HOXA6 HOXB-AS1 HOXB2 HOXB3 HOXB5 HOXC-AS1 HOXC5 HOXC9 HOXD1 HP HP1BP3 HPCA
HPCAL1 HPD HPF1 HPN HPS1 HPS3 HPS4 HPS5 HPS6 HRAS HRCT1 HROB HS1BP3 HS1BP3-IT1 HS2ST1 HS3ST3B1 HS3ST5 HS6ST1 HSBP1 HSCB HSD11B1-AS1 HSD11B1L HSD11B2 HSD17B1 HSD17B1-AS1
HSD17B11 HSD17B4 HSD17B6 HSD17B8 HSD3B7 HSDL1 HSDL2 HSF1 HSF2BP HSF4 HSP90AA1 HSP90AB1 HSP90B1 HSPA13 HSPA14 HSPA1A HSPA1B HSPA1L HSPA2 HSPA2-AS1 HSPA4 HSPA4L HSPA5 HSPA5-DT HSPA6
HSPA8 HSPA9 HSPB1 HSPB6 HSPBAP1 HSPBP1 HSPD1 HSPE1 HSPE1-MOB4 HSPG2 HSPH1 HTD2 HTR3D HTR4 HTR5A HTR7P1 HTRA2 HTT HTT-AS HUNK HUS1 HYAL2 HYAL3 HYCC2 HYOU1
HYPK IAH1 IARS1 IARS2 IBA57 IBA57-DT IBTK ICA1L ICAM1 ICAM3 ICAM4-AS1 ICAM5 ICE1 ICE2 ID1 ID2 ID2-AS1 ID3 IDE IDH1 IDH1-AS1 IDH3A IDH3B IDH3G IDI1
